# hsa-miR-522-3p

Organism: Homo sapiens
Source: DIANA-TarBase v9

Targets supported by HITS-CLIP (115):
ACVR2B, AFG3L2, AGO4, ARID5B, ARL6IP1, ARRDC3, ATP11A, ATP6V1A, BBS2, BIRC6, BLTP1, BUB3, CACUL1, CBLL1, CDK17, CERS2, CNOT2, CNOT6L, CNTFR, CNTN1, COL12A1, CPEB2, DISP1, DIXDC1, DNMT3A,
DOCK10, DOCK4, DYM, DYNC1LI1, DYNLT1, EIF5, ENSG00000283761, ENSG00000285708, ENSG00000288725, EPB41L1, FASTKD5, FEM1B, FEM1C, FNDC3B, FOXP1, GABARAPL2, GANAB, GNAI1, GRB2, HNRNPA0, HNRNPA2B1, HNRNPM, HSPA8, INO80D, KIF5A,
KIF5B, KITLG, LARP4, LBR, LRIG2, MAP1B, MAP2, MAPRE1, MARCHF7, MARK3, MATR3, MBTD1, MED12, METAP2, MT-CO1, MYO1B, NCKAP1, NFAT5, NPTX1, NYAP2, ORC5, PCBP1, PDE9A, PDGFC, PGRMC2,
PPIP5K1, PPME1, PRKDC, PRTG, PTEN, PTPN13, RAD21, RASA1, RBM12, REST, ROBO2, RPS23, SEC24A, SEPTIN3, SEZ6, SHC2, SLC71A1, SMAD5, SMARCA2, SNX27, SPTBN1, STK17B, STK4, TAOK1, THOC2,
THSD7B, TNPO2, TOX, TSC22D2, TSPAN13, TTR, TXNDC17, UQCRC2, VMP1, YAP1, YTHDF3, ZBED6, ZC3H11A, ZFP36L2, ZNF624
